# mitochondrial calcium ion transmembrane transport

Organism: Canis lupus familiaris
Source: Gene Ontology annotations
Aspect: biological process
Evidence codes: IBA biological aspect of ancestor; IEA electronic annotation

The process in which a calcium ion (Ca2+) is transported across a mitochondrial membrane, into or out of the mitochondrion.

Genes annotated directly (3):
- LETM1 (leucine zipper and EF-hand containing transmembrane protein 1): involved in, IBA; IEA
- LETM2 (leucine zipper and EF-hand containing transmembrane protein 2): involved in, IBA
- SLC25A23 (solute carrier family 25 member 23): involved in, IBA; IEA

Genes annotated directly: involved in, IEA (7):
MCU GHITM SLC8A3 SMDT1 MICU1 MICU3 MICU2

Further genes annotated to more specific terms (7):
A0A8I3MUS1, AFG3L2, HSPA9, MAIP1, MCUB, MCUR1, SLC8B1

Identifier: GO:0006851
Synonyms: mitochondrial calcium transport
Parent terms: is a calcium ion transmembrane transport
Child terms with annotated genes: calcium import into the mitochondrion (12); calcium export from the mitochondrion (3)
